Set: ZNF720
Species: Homo sapiens
Database: Enrichr library Enrichr Submissions TF-Gene Coocurrence
Set type: genes that most often occur with a transcription factor in gene lists submitted by users
Resource: http://amp.pharm.mssm.edu/Enrichr

Genes (299):
ABCB1, AFF4, AGO2, ANKRD11, ANKRD12, ANKRD17, APBB2, APPBP2, AQR, ARHGAP12, ARHGAP42, ARID5B, ARRDC3, ASH1L, ATAD2B, ATAD5, ATF3, ATF7IP2, ATM, ATP2B4, ATRX, AURKB, BACH1, BAZ2B, BBX,
BCL11A, BCLAF1, BHLHE40, BLTP3B, BMPR2, BPTF, BRWD1, C2CD5, CADPS2, CASP8AP2, CBLB, CCDC66, CCDC91, CCSER2, CD2AP, CDKN1A, CELSR1, CFLAR, CHD2, CHD6, CHD9, CHEK2, CISD2, CITED2, CLASP2,
CNOT6L, COLEC11, CPEB4, CREB1, CREBRF, CRIM1, CTDSP2, CUX1, DBT, DDIT4, DDR2, DDX21, DENND1B, DHX15, DLC1, DMTF1, DMXL1, DNMT3B, DNPEP, DST, DUSP16, EFNA2, EGR1, ELK4, EMSY,
EPRS1, ESCO1, FAM117B, FAM135A, FANCL, FEM1C, FGD4, FGFR1, FNBP1L, FOS, FOXN3, FZD9, GDF15, GLCCI1, GLS, GPATCH2L, GPBP1, GPI, H2BC5, HDAC9, HERC4, HHAT, HIF1A, HNRNPA2B1, HNRNPC,
HNRNPU, HOMER1, HOOK1, HOOK2, HOOK3, IARS1, ITPR2, JMJD1C, KAT6B, KDM7A, KIF20B, KLF12, KLHL24, KMT2A, KMT2E, KMT5B, KPNA5, KRCC1, KTN1, LACTB2, LCOR, LIFR, LRBA, LRIG1, LUC7L3,
MAGI1, MAL2, MALAT1, MAN1A1, MAN2A1, MATR3, MBNL1, MDM4, MED13, MELTF, MIB1, MKLN1, MSH2, MTF2, MYC, MYSM1, N4BP2L2, NCOA3, NEAT1, NEK7, NEMF, NF1, NFAT5, NIBAN1, NIPBL,
NLRP6, NPAT, NRIP1, NUCKS1, OGA, OSER1, OXR1, PAIP2, PAPPAAS1, PATJ, PCDHB16, PCM1, PCMTD1, PDE4DIP, PDPK1, PGM2L1, PHACTR2, PHIP, PIGU, PIK3R1, PIK3R3, PIM1, PITRM1, PKN1, PMAIP1,
PNISR, PNN, POLI, POLR1B, POLR1G, POU2F1, PPARGC1B, PRDM2, PREPL, PRG2, PRP4K, PRRC2C, PSD3, PTBP2, PTBP3, PTP4A3, PTPN4, PXDN, QSER1, RALGPS2, RBM25, RBM39, RICTOR, RNF13, RNF213,
RORA, RSRP1, RTKN2, SATB1, SENP6, SENP7, SERPINB8, SFMBT2, SGK3, SGMS1, SHPRH, SIRT1, SLC38A1, SLC39A10, SLC4A7, SLFN5, SLTM, SMC3, SMG1, SMIM14, SMIM29, SOS2, SOX4, SPAST, SRCAP,
SRSF10, SRSF7, SSBP2, STK38L, STRBP, STRN3, SYNE2, TACC1, TAOK1, TET1, TET2, TGFBR3, THBS1, TIA1, TLE4, TNPO1, TNRC6B, TOX, TRAF3, TRAPPC6B, TRIM33, TTC14, U2SURP, UBAP2, UBE3A,
UBXN7, UGP2, USP25, USP34, USP8, UTRN, VPS13B, VPS13C, XPO1, XRN1, XYLT1, ZBTB41, ZBTB44, ZC3H6, ZEB1, ZFP36L2, ZKSCAN1, ZMYM2, ZMYND11, ZNF107, ZNF138, ZNF148, ZNF254, ZNF260, ZNF267,
ZNF280D, ZNF292, ZNF33A, ZNF33B, ZNF397, ZNF43, ZNF431, ZNF493, ZNF507, ZNF518A, ZNF566, ZNF594, ZNF605, ZNF608, ZNF638, ZNF644, ZNF678, ZNF680, ZNF708, ZNF721, ZNF766, ZNF91, ZNF92, ZZZ3
